Mannoside acetylglucosaminyltransferase 2 (MGAT2)
Therapeutic Target Database, patented-recorded target

Gene: MGAT2
Synonyms: N-glycosyl-oligosaccharide-glycoprotein N-acetylglucosaminyltransferase II; GlcNAc-T II; GNT-II; Beta-1,2-N-acetylglucosaminyltransferase II; Alpha-1,6-mannosyl-glycoprotein 2-beta-N-acetylglucosaminyltransferase
Class: Glycosyltransferases
EC number: EC 2.4.1.143
Function: Catalyzes the transfer of N-acetylglucosamine (GlcNAc) onto the free terminal mannose moiety in the core structure of the nascent N-linked glycan chain, giving rise to the second branch in complex glycans. Plays an essential role in protein N-glycosylation.

Drugs by highest clinical status
Patented: Phenylmethanesulfonamide derivative 1 (inhibitor); Dihydropyrimidinone derivative 3 (inhibitor); Pyrimidine-4(3H)-one derivative 1 (inhibitor); N-containing heterocyclic derivative 1 (inhibitor); Bicyclic pyrimidine derivative 1 (inhibitor); Dihydropyrimidinone derivative 4 (inhibitor)
